cel-miR-87
Caenorhabditis elegans, TargetScan Worm 6.2

Method: predicted from conserved seed matches in 3' UTRs; 8mer sites are usually the strongest, then 7mer-m8 and 7mer-A1

Predicted targets with a conserved site (1):
- pde-4 (Phosphodiesterase;putative 3',5'-cyclic-AMP phosphodiesterase pde-4)
